# macrovesicular hepatic steatosis

Organism: Mus musculus
Source: Mouse Genome Informatics, Mammalian Phenotype annotations of single-gene genotypes

a common form of hepatic steatosis characterized by the presence of large lipid droplets that displace the nucleus and organelles to the cell periphery in affected hepatocytes; may be caused by oversupply of lipids due to obesity, obstructive sleep apnea, insulin resistance, or alcoholism

Genes whose perturbation gives this phenotype (36):
- Abca1 (ATP-binding cassette, sub-family A member 1): Abca1<tm1Wpfl>/Abca1<tm1Wpfl> PMID:10980140
- Acad8 (acyl-Coenzyme A dehydrogenase family, member 8): Acad8<m1Ytc>/Acad8<m1Ytc> PMID:21659959
- Acadl (acyl-Coenzyme A dehydrogenase, long-chain): Acadl<tm1Uab>/Acadl<tm1Uab> PMID:11590124
- Acadm (acyl-Coenzyme A dehydrogenase, medium chain): Acadm<tm1Uab>/Acadm<tm1Uab> PMID:16121256
- Acadvl (acyl-Coenzyme A dehydrogenase, very long chain): Acadvl<tm1Vje>/Acadvl<tm1Vje> PMID:16199475
- Adck2 (aarF domain containing kinase 2): Adck2<tm1(KOMP)Vlcg>/Adck2<+> PMID:31480808
- Adk (adenosine kinase): Adk<tm1Bois>/Adk<tm1Bois> PMID:11997462
- Alms1 (ALMS1, centrosome and basal body associated): Alms1<Gt(XH152)Byg>/Alms1<Gt(XH152)Byg> PMID:16000322
- Bco1 (beta-carotene oxygenase 1): Bco1<tm1Dnp>/Bco1<tm1Dnp> PMID:17855355
- Bco2 (beta-carotene oxygenase 2): Bco2<tm1Dnp>/Bco2<tm1Dnp> PMID:21106934; Bco2<tm1Dnp>/Bco2<+> PMID:21106934
- Bscl2 (BSCL2 lipid droplet biogenesis associated, seipin): Bscl2<tm1.2Gliu>/Bscl2<tm1.2Gliu> PMID:21551454
- Cthrc1 (collagen triple helix repeat containing 1): Cthrc1<tm1Vli>/Cthrc1<tm1Vli> PMID:23056600
- Fgl1 (fibrinogen-like protein 1): Fgl1<tm1Cuko>/Fgl1<tm1Cuko> PMID:23483972
- Fstl3 (follistatin-like 3): Fstl3<tm1Alsc>/Fstl3<tm1Alsc> PMID:17229845
- Gstz1 (glutathione transferase zeta 1 (maleylacetoacetate isomerase)): Gstz1<tm1Pgb>/Gstz1<tm1Pgb> PMID:15277241; Gstz1<tm1Jmfc>/Gstz1<tm1Jmfc> PMID:12052898
- Hadha (hydroxyacyl-CoA dehydrogenase trifunctional multienzyme complex subunit alpha): Hadha<tm1Jib>/Hadha<+> PMID:15887119
- Hint2 (histidine triad nucleotide binding protein 2): Hint2<tm1.1Geno>/Hint2<tm1.1Geno> PMID:22961760
- Hsd17b13 (hydroxysteroid (17-beta) dehydrogenase 13): Hsd17b13<tm1Lex>/Hsd17b13<tm1Lex> PMID:29401633
- Ldlr (low density lipoprotein receptor): Ldlr<tm1Her>/Ldlr<tm1Her> PMID:21690266
- Leap2 (liver-expressed antimicrobial peptide 2): Leap2<em1Jmz>/Leap2<em1Jmz> PMID:34428557
- Lep (leptin): Lep<ob>/Lep<ob> PMID:22118645
- Lepr (leptin receptor): Lepr<db>/Lepr<db> PMID:22118645
- Macroh2a1 (macroH2A.1 histone): Macroh2a1<tm1Mbou>/Macroh2a1<tm1Mbou> PMID:20359320
- Mat1a (methionine adenosyltransferase 1A): Mat1a<tm1Jmm>/Mat1a<tm1Jmm> PMID:11320206
- Nfe2l2 (nuclear factor, erythroid derived 2, like 2): Nfe2l2<tm1Mym>/Nfe2l2<tm1Mym> PMID:18395094
- Opa3 (optic atrophy 3): Opa3<m1Votr>/Opa3<m1Votr> PMID:22869679
- Pex13 (peroxisomal biogenesis factor 13): Pex13<tm1.1Crne>/Pex13<tm1.1Crne> PMID:12897163
- Phyh (phytanoyl-CoA hydroxylase): Phyh<tm1Safe>/Phyh<tm1Safe> PMID:19004801
- Pparg (peroxisome proliferator activated receptor gamma): Pparg<tm1Auw>/Pparg<tm1Auw> PMID:14603033; Pparg<tm1Lja>/Pparg<+> PMID:15716267
- Ppargc1b (peroxisome proliferative activated receptor, gamma, coactivator 1 beta): Ppargc1b<tm1.1Rev>/Ppargc1b<tm1.1Rev> PMID:17360356
- Ptger4 (prostaglandin E receptor 4 (subtype EP4)): Ptger4<tm1Bhk>/Ptger4<tm1Bhk> PMID:9363893
- Serpinc1 (serine (or cysteine) peptidase inhibitor, clade C (antithrombin), member 1): Serpinc1<tm1Dwr>/Serpinc1<tm1Dwr> PMID:14592998
- Sesn2 (sestrin 2): Sesn2<Gt(RRJ141)Byg>/Sesn2<Gt(RRJ141)Byg> PMID:22958918
- Sirt3 (sirtuin 3): Sirt3<tm1.1Fwa>/Sirt3<tm1.1Fwa> PMID:21856199
- Slc2a4 (solute carrier family 2 (facilitated glucose transporter), member 4): Slc2a4<tm1Mch>/Slc2a4<+> PMID:9334720
- Txnip (thioredoxin interacting protein): Txnip<tm1Jjy>/Txnip<tm1Jjy> PMID:16254043

Identifier: MP:0031115
Synonyms: large droplet steatosis; macrovesicular steatosis
Parent terms: is a hepatic steatosis
